transmembrane receptor protein serine/threonine kinase binding
Homo sapiens, Harmonizome dataset GO Molecular Function Annotations 2025

Interacting selectively and non-covalently with a receptor that spans a cell membrane and possesses protein serine/threonine kinase activity. (Gene Ontology, GO_0070696)

Link: http://amigo.geneontology.org/amigo/term/GO:0070696
Set type: molecular function
Association: gene-molecular function associations from curated gene annotations
Measurement: association by literature curation

Genes (18):
- BMP2 (bone morphogenetic protein 2)
- BMP3 (bone morphogenetic protein 3)
- BMP4 (bone morphogenetic protein 4)
- BMP5 (bone morphogenetic protein 5)
- BMP6 (bone morphogenetic protein 6)
- BMP7 (bone morphogenetic protein 7)
- CDH5 (cadherin 5)
- CFC1 (cryptic, EGF-CFC family member 1)
- CFC1B (cryptic, EGF-CFC family member 1B)
- CRIPTO3 (cripto, EGF-CFC family member 3)
- ELAPOR2 (endosome-lysosome associated apoptosis and autophagy regulator family member 2)
- FKBP1A (FKBP prolyl isomerase 1A)
- PYCARD (PYD and CARD domain containing)
- RSPO2 (R-spondin 2)
- SCUBE3 (signal peptide, CUB domain and EGF like domain containing 3)
- SMAD7 (SMAD family member 7)
- SMURF1 (SMAD specific E3 ubiquitin protein ligase 1)
- SRC (SRC proto-oncogene, non-receptor tyrosine kinase)
